Organism: Mus musculus
Source: Gene Ontology annotations
Aspect: cellular component
Evidence codes: IEA electronic annotation

Genes annotated directly: located in, IEA (4):
D17H6S56E-5, Dynlt1b, Kpna2, Kpna6

GO term: host cell
A cell within a host organism. Includes the host plasma membrane and any external encapsulating structures such as the host cell wall and cell envelope.
Identifier: GO:0043657
Parent terms: is a host cellular component
